ZNF521 (zinc finger protein 521)
Homo sapiens, ChEA3 tissue library, colon

Content: genes co-expressed with the factor in samples of this tissue

Co-expressed genes (300):
RHOJ, AFAP1L1, TIE1, KDR, LDB2, PEAR1, PLSCR4, FLT4, EFEMP1, RPS6KA2, GPRC5B, PDE2A, RELN, FGD5, TBX1, FBXL7, CDH5, PIEZO2, ERG, MYCT1, ECSCR, HCRTR1, DIPK2B, KLHL4, NID1,
NRG3, GNG11, COL4A2, ROBO4, MMRN1, TMEM235, LRRC70, TM4SF18, PECAM1, TGFBR2, TSPAN18, BMP6, PLXND1, CASP12, ABCA4, SLC30A3, THSD1, KCTD12, TAL1, P4HA3, NTN4, BMX, KCNIP1, CAVIN2, TDRD10,
IL6ST, GJA1, HSPG2, COL4A1, TEK, CYB5R3, GIPC3, TCF7L1, LAMA4, SELENON, ITGB3, SPHK1, ART4, THBS1, PDPN, VWF, HYAL2, LAMB2, CDH13, ADGRL4, EPAS1, RPL13AP5, TCF4, VWFP1, LRRC32,
OPN1LW, PCDHGB7, MYH10, VIM, CRIM1, SHE, ENG, CYP2AC1P, BCL6B, CSGALNACT1, CALCRL, S1PR1, ABLIM3, TIPE3, GLRB, PDGFB, AC255361.1, MYLK2, MPDZ, PXDN, PROX1, SHROOM4, LEPR, RASIP1, NRP2,
TEAD2, ESM1, A4GALT, LAMP3, PODXL, SEMA3G, OR1L8, ANGPT2, EXOC6, SHC1, GRAPL, NRN1, CNN3, NDRG4, SASH1, GIMAP8, EXOC3L1, OTOF, EDNRB, ELAPOR2, MOV10L1, CYP26C1, ADGRF5, EGFL7, PKHD1L1,
ENTREP1, ARHGEF15, ADCY4, GALNT18, PRCP, ARMCX2, TNFAIP1, DOCK6, ALDH1A1, EHD2, FOXC2, ZDHHC14, MID2, ARHGAP31, EDN1, RP11-599J14.2, DOCK9, CCDC188, CNTNAP1, ECE1, KIF17, SEC14L1, QRFPR, HERC2P2, MRGPRX4,
DCHS1, PCDH12, PXDC1, WWTR1, HHIP, GRAP, RP11-693N9.2, CNTNAP3P2, ALPK3, AC112198.1, PPP1R16B, ARAP3, CARD6, WSB1, PREX2, SDC3, SIRPA, ANKRD1, CDK2AP2P2, TMEM255B, KANK3, PALM2AKAP2, HOXD9, SYNPO, ELK3,
HMGN2P15, CD99L2, TIMP3, GRB10, CH17-296N19.1, PCDHGA9, RASGRF2, DNAJB4, FTH1P15, CLEC14A, FZD4, TRPV4, TXNDC5, ITGA5, HOMER3, SRPX, DIPK1B, FLI1, MRPL50P2, PCDHGA4, NUAK1, DOCK4, HNRNPUP1, RAB11FIP5, SOX18,
TIMP2, PIP5K1C, FAR2P2, HTR1B, HECW2, CCN1, TLL1, DNAJC5G, NTAN1, PCDHGA11, FMNL3, SLC2A12, RAI14, SMCO3, BCAT1, VAT1, LAYN, BEND3P2, PAPLN, CCM2L, LAMB1, PPM1F, MAPK11, ITPRIP, FLRT2,
AC073621.2, RP11-1012A1.7, RTL8B, RP11-322E11.6, CNRIP1, BGN, PLS3, RIPOR1, LDOC1, APLP2, RP11-101E5.7, HEY1, MRC1, RIMKLB, SNCA, GNAI2, PLA2G4C, ABI3BP, RP11-82H13.2, HOXD4, AC009336.19, TMOD2, CETP, TSPAN9, ST6GALNAC3,
MARK4, TNFSF18, SEPTIN5, U82695.9, CD34, KIF3C, PLBD2, IGFBP4, PCDHGA12, ZC3H7B, HERC2P3, PCDHGB2, GASK1B, SLC12A4, RP11-382A20.3, FAM124B, NLGN4Y, RP11-740N7.4, AC004837.3, ARHGAP23, TMEM109, MSANTD3-TMEFF1, MFAP2, ZNF541, ARHGEF28,
PLXNA2, EPHB4, FRMD4A, RGS3, RP11-51F16.8, RP11-748H22.1, EMCN, GNA12, RP11-435F17.3, PARVB, ZNF532, SAMD14, TSPAN14, LRRC8C, QKI, CCN2, NINL, CLEC4M, SNED1, ARHGEF17, RAMP3, ISY1-RAB43, DAB2, PLCG1, F2R
